# FOXP2 (forkhead box P2)

Organism: Homo sapiens
Source: DoRothEA
Confidence scale: A (highest, curated) to E (lowest, predicted from motifs or co-expression)

Confidence C, negative mode of regulation (35):
ACOT7, ARHGEF4, CDKN1A, CNTNAP2, DIP2C, FOXO3, FOXP1, FYN, GNAS, HIVEP3, IGF1R, KLHL23, MEIS2, MET, MGAT1, MXI1, NECTIN2, NETO1, NR3C1, PBX1, PLEKHA5, PTCH1, RBFOX2, RIPOR1, RORA,
RUNX1, SLC1A5, SLC8A2, STAT1, TCF4, TFAP4, TGIF1, TRIO, ZBTB4, ZNF395

Confidence C, positive mode of regulation (1):
- PLAUR (plasminogen activator, urokinase receptor)
